Set: abnormal parturition
Species: Mus musculus (genes given as human orthologs)
Database: Harmonizome dataset MPO Gene-Phenotype Associations
Description: defect in the process of labor and delivery in female animals (Mammalian Phenotype Ontology, MP_0002907)
Link: http://www.informatics.jax.org/searches/Phat.cgi?id=MP:0002907
Set type: phenotype
Association: gene-phenotype associations from phenotyping studies of knockout mice
Measurement: association by various assays depending on phenotype

Genes (22):
AKR1C3, ANTXR2, B4GALT1, CENPB, CLOCK, CNR1, DLL3, DSCAM, GADD45A, HPGD, KALRN, KCNN3, KPNA1, NR1H2, NRK, OXT, PLA2G4A, PTGFR, PTGS1, RLN1, RXFP1, SRD5A1
